Organism: Homo sapiens
Source: MSigDB 2026.2.Hs, GO molecular function

Members (25):
ANKRD13A, ANKRD13B, ANKRD13D, BARD1, BRCA1, CCDC38, DDRGK1, DNAJB2, DNAJC2, FAAP20, FAN1, HGS, JARID2, PEX1, PEX6, PLAA, RIOK3, RNF169, SAYSD1, SQSTM1, STK38, TP53BP1, UIMC1, USP15, VCP

Set: GOMF_UBIQUITIN_LIKE_PROTEIN_READER_ACTIVITY
ubiquitin-like protein reader activity
Exact source: GO:0140035
